Organism: Homo sapiens
Source: Enrichr library PFOCR Pathways 2023
Set type: genes read from a pathway figure of a published paper
Resource: https://pfocr.wikipathways.org/

Genes (11):
- CCR5 (C-C motif chemokine receptor 5)
- ABCG5 (ATP binding cassette subfamily G member 5)
- CCR7 (C-C motif chemokine receptor 7)
- CCR6 (C-C motif chemokine receptor 6)
- CCR9 (C-C motif chemokine receptor 9)
- CCR8 (C-C motif chemokine receptor 8)
- ART1 (ADP-ribosyltransferase 1)
- CCR4 (C-C motif chemokine receptor 4)
- CCR1 (C-C motif chemokine receptor 1)
- CAD (carbamoyl-phosphate synthetase 2, aspartate transcarbamylase, and dihydroorotase)
- CCR10 (C-C motif chemokine receptor 10)

Gene set: PMC7767006 F12
Study: PMC7767006
